Organism: Candida tropicalis MYA-3404
Source: Gene Ontology annotations
Aspect: cellular component
Evidence codes: IEA electronic annotation

Genes annotated directly (1):
- POL32: part of, IEA

GO term: delta DNA polymerase complex
A multimeric DNA polymerase enzyme complex which differs in composition amongst species; in humans it is a heterotetramer of four subunits of approximately 125, 50, 68 and 12kDa, while in S. cerevisiae, it has three different subunits which form a heterotrimer, and the active enzyme is a dimer of this heterotrimer. Functions in DNA replication, mismatch repair and excision repair.
Identifier: GO:0043625
Synonyms: delta-DNA polymerase complex
Parent terms: is a DNA polymerase complex; is a nuclear protein-containing complex; part of nuclear replisome
